# 16465392-Table1

Organism: Homo sapiens
Source: Harmonizome dataset GeneSigDB Published Gene Signatures
Set type: PubMedID
Association: gene-PubMedID associations by PubMedID of publication reporting gene signature
Measurement: association by data aggregation

Genes (15):
ARHGDIA, ASF1B, BCL2L1, CCL5, EXOC7, GM2A, GNAS, HMGA1, MOCOS, PLEC, PRKD3, PXN, PYGB, RAF1, SLC16A3

Study: PMID:16465392
Link: http://genesigdb.org/genesigdb/signaturedetail.jsp?signatureId=16465392-Table1
